Transcription factor: MEIS1 (Meis homeobox 1)
Species: Homo sapiens
Database: ChEA3 tissue library, innate immunity
Content: genes co-expressed with the factor in samples of this tissue

Co-expressed genes (300):
CCDC136, AFF2, PDK1, KBTBD11, LMO1, STXBP5L, UNC79, PHF3, IRX3, ZC3H6, MIB1, TOP2B, KLC4, HERC2, CLASP1, DKKL1, NRXN3, ZNF638, PHF14, C2orf72, TMEM163, CREBZF, WDR27, GRIK3, ADAM22,
CDKN1B, PPARGC1A, ANKRD28, CCDC14, ATRX, SCD, TMOD2, ZKSCAN1, NSD3, PTPRN2, GOLGA6L9, KIAA1958, PCYT1B, KDM5B, NKTR, STARD9, UBN2, RNF144A, CUL7, CEP97, ZFYVE9, BEX1, SPTBN1, PLCB1, TTC3,
OARD1, DRP2, PPFIA3, OGA, NSD2, ADGRA3, CAB39L, TTBK2, SDK1, HACE1, FRMD3, TSPAN18, OBSCN, SETD5, ARHGAP35, SACS, TMTC4, RP11-30B1.1, TOMM20, NONO, PIP4K2B, TMEM63C, NUDT3, DLG5, TCF12,
TNKS, CMTM4, RCN2, ARHGAP32, STK39, PHGDH, TAF1, SPIN4, NAP1L1, ZNF292, KIAA1549, HLTF, LIX1L, RSBN1, NAPB, APBA2, TCAF1, DYNC1I2, ANKRD26, POU2F1, ZNF74, SMC3, ZC3H13, HMGN1, HTATSF1,
SRGAP3, ARFGEF3, SCAMP1, GRIP1, ABHD17C, AKAP9, ARHGEF25, NEO1, ZIC1, PSIP1, ATCAY, RBFOX2, RUNX1T1, TPR, GOLGA2P10, FOXK1, SEMA6A, ABI2, PLCG1, VANGL2, DCLK2, FAM171A1, ST8SIA1, MATR3, FNBP1L,
PAX3, CTNND2, NPAS3, PPIG, RFX4, ARK2C, CDH2, UNC5C, MAGI1, ZNF536, KDM1A, STAU2, MAPK10, HOXC10, SOX11, SCD5, NOVA1, PPFIA2, MYH10, NREP, NUCKS1, IRX2, POU4F1, MAP6, LSM14A,
NADK2, GRIA3, PFN2, KIF21A, NPTXR, ARHGAP21, PTPRD, KIAA1549L, NMNAT2, TUBB2B, MYEF2, CHL1, TSPAN5, POU3F3, ANK2, FHOD3, DDAH1, CEP290, SCHIP1, NFIA, KIAA0408, SLC35F1, ANKRD36, ARHGEF9, GAN,
GRIA1, USP22, ADGRB3, KIF3A, POU3F2, MAP2, DCLK1, GPM6B, SOX9, ST6GALNAC3, STOX2, DZIP1, GRIA4, CASK, DACH1, RP3-403A15.5, MN1, PDZRN3, POU3F4, SNAP91, SOX1, NUDT11, FEZ1, DLG2, MAP9,
DCX, MAGI3, USP48, WNT3, ADGRL2, FGF11, IL17RD, PNMA2, EBF2, CEBPG, RCOR2, PDE9A, NAP1L3, CACNA2D1, SERTAD4, ZIC4, NTM, PAK3, EN1, CASTOR3P, KIF5C, MTURN, TMEM178B, CRMP1, CASD1,
KAZN, NLGN4X, RSF1, FIBIN, CACHD1, ROBO2, FAT3, PPP2R2B, TP53BP1, MORN4, KIF26B, RBFOX1, SMAD4, LRRN1, MEGF10, GPM6A, NOL4, TMEM65, LRRC7, PGAP1, TMEM132C, DPP10, EBF3, ABCA3, ZNF711,
PIK3R3, JAM2, WNK3, NR2F2, NLGN3, RAB3C, GPRASP1, FZD3, BOD1L1, NOS1AP, RP11-382A20.3, SMARCA1, ROBO1, CXADR, ZIC2, TMEM35A, HNRNPDL, RGMB, TMEFF1, ST8SIA2, CRB2, HSDL1, MAGEF1, SOX4, IGDCC4,
SORBS1, PPP1R3C, IGF1R, CSRNP3, ASXL3, LRATD1, NEGR1, RAB6B, DPYSL3, CD24, AUTS2, MSL1, DAB1, MYT1L, GNG2, PGAP4, PTPN11, ADCY1, GOLGA2P7, NOVA2, SOBP, ELAVL2, KIF5A, MID1, SCN3B
